Organism: Mus musculus
Source: miEAA, GO Annotations indirect mature

microRNAs (7):
mmu-miR-3059-5p, mmu-miR-301b-3p, mmu-miR-3085-5p, mmu-miR-1927, mmu-miR-3102-5p, mmu-miR-3473c, mmu-miR-343

microRNA set: centriole assembly (GO:0098534)
